# fibril

Organism: Homo sapiens
Source: Harmonizome dataset GO Cellular Component Annotations
Set type: cellular component
Association: gene-cellular component associations from curated gene annotations
Measurement: association by literature curation

Extracellular matrix material consisting of polysaccharides and protein. (Gene Ontology, GO_0043205)

Genes (13):
- ADAMTS10 (ADAM metallopeptidase with thrombospondin type 1 motif 10)
- ADAMTSL5 (ADAMTS like 5)
- FBN1 (fibrillin 1)
- FBN2 (fibrillin 2)
- LTBP1 (latent transforming growth factor beta binding protein 1)
- MFAP1 (microfibril associated protein 1)
- MFAP2 (microfibril associated protein 2)
- MFAP4 (microfibril associated protein 4)
- MFAP5 (microfibril associated protein 5)
- ODAM (odontogenic, ameloblast associated)
- SLC1A3 (solute carrier family 1 member 3)
- SNCA (synuclein alpha)
- THSD4 (thrombospondin type 1 domain containing 4)

Link: http://amigo.geneontology.org/amigo/term/GO:0043205
